CTD-2560E9.3
Homo sapiens, miEAA, NPInter mature

microRNAs (13):
hsa-miR-10a-3p hsa-miR-10b-3p hsa-miR-138-2-3p hsa-miR-16-1-3p hsa-miR-28-3p hsa-miR-3139 hsa-miR-339-5p hsa-miR-424-5p hsa-miR-501-3p hsa-miR-502-5p hsa-miR-7-2-3p hsa-miR-708-3p hsa-miR-877-3p
